MIR125B1 (Homo sapiens): relations recorded in curated interaction databases

MIR125B1 interacts with AGO2 (BioGRID) [PMID 31103853].